Organism: Mus musculus
Source: miEAA, GO Annotations indirect mature

microRNAs (9):
- mmu-miR-124-3p
- mmu-miR-181a-5p
- mmu-miR-181b-5p
- mmu-miR-181c-5p
- mmu-miR-181d-5p
- mmu-miR-27a-3p
- mmu-miR-3065-5p
- mmu-miR-340-5p
- mmu-miR-377-3p

microRNA set: urate biosynthetic process (GO:0034418)
